# Proliferative cell, Brain

Organism: Mus musculus
Source: CellMarker 2.0
Tissue: Brain
Condition: normal

Marker genes (2):
- BrdU: experiment (PMID 31420975)
- Mki67 (antigen identified by monoclonal antibody Ki 67): reported as Ki67; experiment (PMID 31033049, 31420975)

Papers: Astrocyte-to-astrocyte contact and a positive feedback loop of growth factor signaling regulate astrocyte maturation. Glia 2019 (PMID 31033049) | Ischemic Preconditioning Induces Cortical Microglial Proliferation and a Transcriptomic Program of Robust Cell Cycle Activation. Glia 2019 (PMID 31420975)
